Organism: Homo sapiens
Source: miEAA, miRPathDB GO Cellular component mature

microRNAs (1):
hsa-miR-423-5p

microRNA set: 9+2 motile cilium
